# SCF-dependent proteasomal ubiquitin-dependent protein catabolic process

Organism: Homo sapiens
Source: Harmonizome dataset GO Biological Process Annotations 2025
Set type: biological process
Association: gene-biological process associations from curated gene annotations
Measurement: association by literature curation

The chemical reactions and pathways resulting in the breakdown of a protein or peptide by hydrolysis of its peptide bonds, initiated by the covalent attachment of ubiquitin, with ubiquitin-protein ligation catalyzed by an SCF (Skp1/Cul1/F-box protein) complex, and mediated by the proteasome. (Gene Ontology, GO_0031146)

Genes (40):
FBXO48 FBXL7 KIF14 FBXL3 DMAC2 FBXW11 FBXO38 SKP1 FBXL14 FBXO27 FBXW4 FBXO2 FBXO6 CUL2 UXT AMN1 FBXW7 CUL5 FBXO17 FBXO3 FBXL2 FBXL5 FBXO31 CUL1 RBX1
BTRC FBXL17 FBXL13 FBXL20 FBXO4 FBXL15 NCCRP1 FBXW5 FBXO39 FBXO44 FBXO9 FBXL16 FBXL6 FBXL4 CCNF

Link: http://amigo.geneontology.org/amigo/term/GO:0031146
